ADAL (Homo sapiens): relations recorded in curated interaction databases

ADAL interacts with CASP6 (IntAct) [PMID 32814053]; CCK (IntAct) [PMID 32814053]; DDX39A (BioGRID) [PMID 32393512]; EIF2S3 (IntAct) [PMID 32814053]; ERN1 (IntAct) [PMID 32814053]; FKBP1A (IntAct) [PMID 32814053]; GGA2 (BioGRID) [PMID 35831314]; HMOX2 (IntAct) [PMID 32814053]; HSPA2 (IntAct) [PMID 32814053]; LAMP2 (IntAct) [PMID 32814053]; MESD (IntAct/BioGRID) [PMID 32296183]; MOV10 (BioGRID) [PMID 22658674]; NXF1 (BioGRID) [PMID 22658674]; PECAM1 (IntAct) [PMID 32814053]; PRKCB (IntAct) [PMID 32814053]; PRPF40A (IntAct) [PMID 32814053]; RAN (IntAct) [PMID 32814053]; SARS1 (IntAct) [PMID 32814053]; SHMT2 (BioGRID) [PMID 22658674]; STIP1 (IntAct) [PMID 32814053]; UBE2K (IntAct) [PMID 32814053]; VIM (IntAct) [PMID 32814053].